# DNA replication factor C complex

Organism: Gallus gallus
Source: Gene Ontology annotations
Aspect: cellular component
Evidence codes: IBA biological aspect of ancestor; IEA electronic annotation

A complex that loads the DNA polymerase processivity factor proliferating cell nuclear antigen (PCNA) onto DNA, thereby permitting processive DNA synthesis catalyzed by DNA polymerase. In eukaryotes the complex consists of five polypeptides.

Genes annotated directly (5):
- RFC5 (replication factor C subunit 5): part of, IBA; IEA
- RFC1 (replication factor C subunit 1): part of, IEA
- RFC4 (replication factor C subunit 4): part of, IBA; IEA
- RFC2 (replication factor C subunit 2): part of, IBA
- RFC3 (replication factor C subunit 3): part of, IBA; IEA

Identifier: GO:0005663
Synonyms: activator 1 complex; RFC complex
Parent terms: is a protein-containing complex; part of replication fork
